# PAK4 (p21 (RAC1) activated kinase 4)

Organism: Homo sapiens
Source: KEA3, prePPI library
Content: binding partners predicted by PrePPI

Interacting proteins (502):
CCNK, MAP3K12, PRP4K, CAMK1G, MAST1, PRKAR2A, CDKL3, ASB12, CLK1, SH2B1, MAP2K3, NOTCH4, PPM1B, NRBP2, ANKS4B, STK40, LYN, MAP2K2, ILK, MAP3K20, TEC, ACVR1B, KIF5B, PRKD1, STK25,
NEK2, SCYL1, EPHA10, LIMK1, APP, BMX, ANKRD9, MAP3K3, MAP3K7, ESPNL, MAP3K15, SGK1, TSSK6, PPFIA4, CARMIL1, STK3, MAP3K19, ARHGEF11, PRKCE, IKBKE, PRKD2, CAMK2B, GRK3, STRADA, CCNF,
STK39, PLK4, PLK2, CLK2, STRADB, BRSK1, MATK, MAP3K13, CSNK1G2, DCLK3, PTK6, PLK1, PRKCA, ANKRD65, STK17B, BRAF, RAB40C, TRIB1, EPHB1, PLK5, CCNP, STK32A, PRKG2, CDK5R2, TAOK3,
GNAI2, SFN, PKN2, TSSK1B, NOTCH3, PDPK2P, MAPKAPK3, HIPK1, MINK1, FGFR2, PRKX, WEE2, EP300, COBL, ANK1, CDKL1, UBE2I, EPHA8, DVL3, EPHB6, BTK, CCNE1, SIK1, TTBK2, RPS6KA6,
EPHB3, GNB2, GNB1, PRKCQ, PRKCG, MARK1, GSK3B, GRK4, DAPK2, MAPK13, TAOK2, CDK14, RABL6, EPHB2, BMPR1B, COQ8B, SBK1, GAK, CDK1, STK24, CSNK1A1, ROCK1, MAPK11, ANKRD24, TSSK3,
VAV2, HRAS, DAPK1, DVL2, MAP3K21, MAP2K7, CCNT1, WDR62, YWHAH, CDK16, RAD23A, CAMK1, GPANK1, INSR, NEK10, STK38L, NUAK2, LIMK2, PRAG1, SIK3, TMPRSS11A, OXSR1, MAPK4, SUPT5H, SRC,
DCLK1, NEK8, PRKG1, ABTB2, CSNK1A1L, ITGB5, NAA20, STK38, DAPK3, TONSL, STK33, TRAF2, CDC5L, KLHL42, ACAP2, AURKC, MAP3K11, STK35, PBK, CASKIN2, ROCK2, CIT, BUB1B, STRN4, HECW2,
HSF1, HUNK, RAD23B, DYRK2, STK16, CSK, DLST, ULK4, CLK4, ALK, PAK1, CSNK2A1, DGKZ, MAP3K4, CHUK, TGFBR2, CSNK2A3, GIT1, UHMK1, MSN, SRMS, TNIK, RBM42, WNK2, CDK15,
MAPK7, LTK, CDC42BPA, CDC42BPG, POT1, STAT3, PPP1R27, GRK5, ABL2, CDKN2A, EIF2AK1, MAP3K10, YWHAQ, NLK, YWHAB, STK31, MIB2, MAP3K2, FZR1, WDFY2, RBBP4, CCNA2, PRKAA2, CDK5, FYN,
MAP4K3, STKLD1, PPFIA3, CAMKK1, STK36, PRKACB, PRKCH, MAP3K14, PTK7, EFTUD2, AMHR2, CHEK2, MOS, MAST3, RAN, MASTL, CSNK2A2, TERF1, GATAD2A, PRKCZ, MELK, NUAK1, RHOBTB2, ERBB2, CSNK1D,
PKMYT1, PKN3, TSSK2, FLT4, MKNK1, HIPK2, SIK2, RAF1, CCND3, ERBB3, GNA13, CCNB1, PAK2, STK17A, TGFBR1, ELAVL1, KSR2, RIPK1, FGFR4, MAP2K5, IRS4, EGFR, DYRK3, IRAK1, CDKL4,
RIOK3, AKT3, SGK3, STK32B, SPEG, LATS1, CSNK1E, PPP1R16A, MAPK14, PAK5, CDKL2, GSK3A, NEK6, PDGFRB, PASK, PTK2B, NTRK3, PAK4, EPHB4, CDK20, CSNK2B, MAP2K6, BCAR1, INSRR, DYRK1A,
MARK4, ULK1, NEK4, CILK1, EPHA2, NEK9, RAPGEF3, PDPK1, YWHAG, USH1G, GOLGA4, CAMK2A, RPS6KL1, TMEM17, STK32C, PRKACG, DMWD, PTK2, RPS6KB1, PRKACA, PHKG2, LATS2, CCND1, SRPK2, MOK,
CSNK1G1, AKT1, ANKK1, GRK1, LRRK1, TNK2, PRKAR1B, CDK6, SFPQ, CDK4, CDKL5, ACVR1C, PAK3, PFAS, NIM1K, PAN2, TESK1, CDC42BPB, LMTK2, AAK1, XPO1, PIM1, MAPKAPK5, NRBP1, TNK1,
GRB2, VRK3, FGFR3, MAPK6, PSKH2, RPS6KA4, RPS6KA1, ULK2, MYLK2, PIM3, CDK8, ACVR1, ERN2, YWHAZ, PDGFRA, AURKA, PSKH1, IRAK2, CDC42, ASB10, EIF2AK3, MAST2, TESK2, ERN1, MARK2,
CDK9, NEK3, JAK2, MAP4K4, GGNBP2, CDK2, CDK10, PRKAR2B, DMPK, INTS1, STK11, PKM, PKN1, FBXO25, PPP1R12C, NAA25, MKNK2, SHC1, HIPK3, SH3RF2, MAP3K8, ACVR2B, EZR, SRPK1, TSSK4,
ESPN, GRK2, CDK5R1, PNCK, MAP3K6, GNA11, IKBKB, MADD, SH2B2, MAP4K1, CDK7, CHEK1, MAPK3, PLA2G6, PAK6, STK4, DDX6, ABL1, EPHA4, TRIB3, AKT2, MAK, BTRC, PRKAB1, TRIM28,
IGF1R, SBK2, EPHA1, BCORL1, MAP3K5, DCLK2, HDAC1, MAPK15, MAPK8IP3, PRKCI, SCRIB, MAP2K1, CDK18, MYO3B, GRK6, MAP4K2, GTPBP6, TXK, STAT1, PRKCB, ITK, PEAK1, RPS6KA3, PRKAA1, KSR1,
CDK11B, MAPKAPK2, PPFIA2, CAMK1D, PRKD3, YWHAE, MYLK, ARHGEF2, RAC1, SNW1, ARAF, NOTCH1, TTBK1, TAOK1, MAPK1, ASB6, BRSK2, DYRK1B, MAPK12, CAMK2G, SCYL2, CDK11A, ACVR2A, CAMKK2, RET,
ANKRD52, RRAS2, CAMKV, MAP3K9, MAPK8, PLK3, PHKG1, GRK7, ANKS6, ITGAV, AURKB, BUB1, ULK3, ZAP70, GUCY2D, PRKCD, KALRN, MAST4, MAP4K5, CCND2, HIPK4, RPS6KB2, RPS6KC1, NTRK1, MAP3K1,
RPS6KA2, VCP
